TORC2 complex
Homo sapiens, Gene Ontology annotations

A protein complex that contains at least TOR (target of rapamycin) and Rictor (rapamycin-insensitive companion of TOR), or orthologs of, in complex with other signaling components. Mediates the phosphorylation and activation of PKB (also called AKT). In Saccharomyces, the complex contains Avo1p, Avo2p, Tsc11p, Lst8p, Bit61p, Slm1p, Slm2p, and Tor2p.

Identifier: GO:0031932
Synonyms: rapamycin and nutrient-insensitive TOR complex; TOR complex 2; TORC 2 complex; TORC2
Parent terms: is a TOR complex
Aspect: cellular component
Evidence codes: IBA biological aspect of ancestor; IDA direct assay; IEA electronic annotation; IMP mutant phenotype; IPI physical interaction; ISS sequence or structural similarity

Genes annotated directly (9):
- MTOR (mechanistic target of rapamycin kinase): part of, IDA PMID:15467718; IPI PMID:17461779; IDA PMID:18925875; IDA PMID:21376236; 8 more
- SESN2 (sestrin 2): colocalizes with, ISS; IEA
- PRR5 (proline rich 5): part of, IPI PMID:17461779; IDA PMID:22609986; IBA
- SESN3 (sestrin 3): colocalizes with, IEA
- TTI1 (TELO2 interacting protein 1): part of, IDA PMID:23263282; IMP PMID:36724785
- RICTOR (RPTOR independent companion of MTOR complex 2): part of, IDA PMID:15268862; IDA PMID:15467718; IPI PMID:17461779; IDA PMID:21177249; 11 more
- MLST8 (MTOR associated protein MLST8): part of, IPI PMID:17461779; IDA (part of mammary gland epithelial cell) PMID:24036451; IDA PMID:28489822; IDA PMID:29424687; 6 more
- PRR5L (proline rich 5 like): part of, IDA PMID:22609986; IBA
- MAPKAP1 (MAPK associated protein 1): part of, IPI PMID:17461779; IDA PMID:21177249; IDA PMID:21376236; IDA PMID:21867682; 9 more

Shown not to apply (1):
- MAPKAP1 : part of, IDA PMID:26263164
